Disease: Juvenile-onset Steinert myotonic dystrophy
Species: Homo sapiens
Database: Orphanet rare diseases and associated genes
Identifier: ORPHA:589827
Parent terms: is a Steinert myotonic dystrophy; is a Rare syndromic intellectual disability without multiple congenital anomalies/dysmorphic syndrome

Associated genes (1):
- DMPK (DM1 protein kinase): disease-causing germline mutation(s), PMID:31326502
